Gene set: actomyosin
Species: Homo sapiens
Database: Harmonizome dataset COMPARTMENTS Curated Protein Localization Evidence Scores
Description: Any complex of actin, myosin, and accessory proteins. (Gene Ontology, GO_0042641)
Set type: cellular component
Association: protein-cellular component associations by integrating evidence from manual literature curation
Measurement: association by literature curation

Genes (57):
MYH9 SEPTIN9 LIMA1 CNN2 FSCN1 TPM3 TPM4 FBLIM1 PTK2 SEPTIN7 ACTA1 NEBL AMOT CDC42BPB CDC42BPA MYO18A ZYX SEPTIN11 MYH10 DBN1 MYLK ACTC1 PXN DAAM1 ABLIM3
ABLIM1 PGM5 MYH14 CORO1B SORBS1 SEPTIN12 TPM1 SH2B2 SYNPO MYH7 FERMT2 MYH6 SHROOM4 STX1A ACTN4 MYH11 FHL3 MYL9 KAT2B PSTPIP1 FLNB MICALL2 MST1R PDLIM7 VANGL2
ENAH MYL12A MYL12B LURAP1 MLPH HDAC4 MYO5A
